Compound: Trimethobenzamide hydrochloride
Species: Homo sapiens
Database: DSigDB
Evidence: approved drug, ChEMBL activity

Targets (1):
- ATAD5 (ATPase family AAA domain containing 5): Potency 23099.9 nM
